C16orf88
Homo sapiens, Enrichr library BioPlex 2017

Set type: proteins that physically interact with the named protein or belong to its complex
Resource: http://bioplex.hms.harvard.edu/

Genes (51):
- C8orf33 (chromosome 8 open reading frame 33)
- CENPB (centromere protein B)
- CENPN (centromere protein N)
- CENPU (centromere protein U)
- DDX24 (DEAD-box helicase 24)
- DDX31 (DEAD-box helicase 31)
- DGCR8 (DGCR8 microprocessor complex subunit)
- DHX15 (DEAH-box helicase 15)
- DKC1 (dyskerin pseudouridine synthase 1)
- EBNA1BP2 (EBNA1 binding protein 2)
- FTSJ3 (FtsJ RNA 2'-O-methyltransferase 3)
- GLYR1 (glyoxylate reductase 1 homolog)
- GNL2 (G protein nucleolar 2)
- HERC2 (HECT and RLD domain containing E3 ubiquitin protein ligase 2)
- ILF2 (interleukin enhancer binding factor 2)
- MAK16 (MAK16 homolog)
- MYBBP1A (MYB binding protein 1a)
- NMNAT1 (nicotinamide nucleotide adenylyltransferase 1)
- NOP2 (NOP2 nucleolar protein)
- NSD2 (nuclear receptor binding SET domain protein 2)
- PPAN (peter pan homolog)
- PUM3 (pumilio RNA binding family member 3)
- RBM28 (RNA binding motif protein 28)
- RBM34 (RNA binding motif protein 34)
- RBMX2 (RNA binding motif protein X-linked 2)
- RPF2 (ribosome production factor 2 homolog)
- RPL10A (ribosomal protein L10a)
- RPL13 (ribosomal protein L13)
- RPL26L1 (ribosomal protein L26 like 1)
- RPL27 (ribosomal protein L27)
- RPL3 (ribosomal protein L3)
- RPL36 (ribosomal protein L36)
- RPL37A (ribosomal protein L37a)
- RPL5 (ribosomal protein L5)
- RPL7A (ribosomal protein L7a)
- RPS2 (ribosomal protein S2)
- RPS3A (ribosomal protein S3A)
- RPS8 (ribosomal protein S8)
- RRP8 (ribosomal RNA processing 8)
- RRS1 (regulator of ribosome synthesis 1)
- SHQ1 (SHQ1, H/ACA ribonucleoprotein assembly factor)
- SNRNP70 (small nuclear ribonucleoprotein U1 subunit 70)
- SRSF12 (serine and arginine rich splicing factor 12)
- STAU1 (staufen double-stranded RNA binding protein 1)
- SYNCRIP (synaptotagmin binding cytoplasmic RNA interacting protein)
- UBTF (upstream binding transcription factor)
- WDR46 (WD repeat domain 46)
- ZCCHC17 (zinc finger CCHC-type containing 17)
- ZFP62 (ZFP62 zinc finger protein)
- ZNF106 (zinc finger protein 106)
- ZNF512 (zinc finger protein 512)
